Organism: Homo sapiens
Source: ChIP-Atlas target genes
Method: ChIP-seq peaks within 1 kb of the transcription start site, averaged over public experiments; at most 1,000 genes are listed

Genes ranked by mean peak score (1000):
GORAB POLR2J2 CSNK1A1 PTPN4 GET4 SF3B5 STK17A CC2D1B ST6GALNAC2 ZSWIM7 TTC19 BPNT1 SCYL3 TSPAN33 STXBP3 ZNF225 INTS9 HMBOX1 CHCHD3 VMAC NDUFA11 MKNK2 BIRC3 CGN ALKBH2
CPLANE2 ZNF585A CSTF1 AURKA FXYD3 FAF1 RNF182 RTKN PLEKHB1 TRMT6 MCM8 TSACC CCT3 FAM135A PLD6 ECI1 CRTC2 ZNF790 ZNF345 ATG4C PSRC1 CACUL1 LSR METTL16 HIBCH
FAM227B DTWD1 BCAR3 HSD3B7 KHDRBS1 NRN1L ARHGEF4 RPL18A SP2 UQCRFS1 NFKBIL1 ATP6V1G2 NACA MXD1 SP1 SRP9 SLC35A4 APBB3 GRAMD2B PRKAB1 CCDC38 AMDHD1 RBPJ UCP2 TRAPPC3
MAP7D1 TBCB POLR2I ATP6V1C2 TMEM266 UBAP2 CELSR3 BROX AIDA USP24 MSH5 LOC728392 WDR6 FREM2 CENPH FYCO1 TBC1D32 STK11IP RWDD2A PGM3 ITPKC COQ8B NSUN4 ZNF184 ASXL2
NPHP1 ZNF576 IRGQ PICALM EIF3L ANKRD54 SIRT2 NFKBIB TRAPPC4 RPS25 ARL4A ARL17B ARL17A NCR3LG1 UQCRC1 ASF1B MYO3A DDX39A KRT80 TRIM25 TSGA10 C2orf15 SZT2 MED8 PKM
CLIC5 UQCC6 PAF1 ARHGEF28 PKP2 FANCL PREPL CAMKMT SLC2A12 ZDHHC12 PBXIP1 MAST2 TMEM102 CCDC112 DLK2 STUM EFCAB10 RABGAP1 TIA1 RDH14 SPATA4 SLC19A1 DNAAF3 CCDC107 SMIM14
DNPH1 STK38 POLR2E GTF2H3 EIF2B1 DHX16 USP53 CALCOCO2 GBA1 FUBP1 DNAJB4 HAP1 CDK13 VWA5B1 CAT SSX2IP USE1 LOXL1 CAAP1 TRRAP TIMM17B PQBP1 PSMB5 HERC5 FXYD6-FXYD2
FXYD6 FLNA MTIF2 HEYL BAIAP2L1 AIG1 KRI1 TECPR2 CINP GRHL3 G3BP1 RASGEF1A SLC50A1 SLC68A1 HMSD PRXL2B TMBIM4 PCM1 ORAI3 ARG2 LIPG EFHC1 SKAP2 SQOR ZSWIM9
LIG1 VAT1L THAP5 DNAJB9 WDR35 RNF11 PARP8 SKIDA1 CADPS2 EID2B NBPF3 SPICE1 ZCCHC18 ZNF284 HEXB PPOX ZBTB8B MST1 RPS12 LRRC1 SIN3A KDM3A ZNF566 MPC2 DCAF6
IRF2BPL TJP2 PDGFD TMEM82 MRPL34 DNAJC18 SMIM5 PALS1 H2BC26 H2AC25 CCDC86 STXBP4 COX11 PNRC2 MED11 FBXO9 SLC25A28 CEMIP MAGI1 CBX8 KAAG1 DCDC2 PPP1R3B BTBD9 UQCC3
LBHD1 ZNF461 SCARB1 PNPO THAP7 SARAF HEBP2 GNAT2 AMPD2 SNRNP48 CFLAR ATG2A MIB2 KCNK13 PPAT PAICS IL17RD THRB NUDT17 FKBP5 DGKH APLP1 SASH1 ARF1 GGTA1
DOCK8 KCNAB2 TNFAIP8 RAB5B IKZF5 ACADSB SCAMP2 CAPN7 FA2H SYT17 RFX1 TMEM255B WDR73 ACHE H2BC21 H2AC21 H2AC20 MARK2 LRRC23 PRR3 GNL1 ADRA1A SIM1 DDAH2 TAF12
NEURL1 GPC6 PLA2G4B FBXL18 EIF3D ZKSCAN2 STAT6 ZSCAN16 DUSP22 TOR3A IREB2 CRY1 CACNB3 SUFU ACTR1A C15orf62 AVPR1B SDSL NQO1 NEK7 CRELD1 CEP112 SIRT1 INSL6 DGKE
C17orf67 ZNF527 ADPRS STRN QTRT2 CCDC191 ENTPD1 TOPORS TZMP1 ZNF800 MANF PIP4K2B SYTL1 PIK3CB DHX30 ERBB2 ZNF3 INHBE CSNK1G2 PTPN6 APEH MOV10 SFT2D2 ERCC1 SWSAP1
SEC24D KCNH8 FAM111A ZFP14 PGAP2 AKAP19 CNN3 SELENOT ZER1 SPOP MIER1 MCM7 AP4M1 PPP1R3G WTAP SOD2 ITSN2 GPATCH8 ANKHD1-EIF4EBP3 ANKHD1 MIA3 CTNNBIP1 PRDX1 PTK6 KAT6B
SLC60A2 DDX42 CCDC47 CREM ZNRF3 TSEN34 MBOAT7 DAG1 TRIM27 ADSL UFD1 CDC45 MAP2K1 ISOC1 POLR1B DPAGT1 PHLDB3 PCDHB1 ITGB3BP EFCAB7 KRTAP4-5 TRAPPC5 AKTIP SETX DESI2
LRBA PHLDA3 COPRS RTL5 ZNF536 TMEM100 IRF1 PAXIP1 RBM34 RYR1 ZNF45 WASF2 NANP COMMD10 ATP5F1B ATP2B4 OGFOD1 NUDT21 TTC39B RERG CACNA1E PCCB GTPBP10 CNIH3 ZNF585B
ZNF530 PHF19 FDFT1 CHRNB1 GLTP SERF2 ELL3 BRD1 ABHD4 GNG10 KCNMB4 ALKBH5 NFATC4 PPP1R3E SPAG5 COQ10A BET1 SPDYE14 SPDYE10 TTC9 TMEM59 STX1A ZNF331 APLN TRIM10
SHISAL2B TNFAIP2 POLI KIF26A KDF1 FBXO17 TMEM170A ZRANB2 IFNAR1 VPS13C TTI2 REEP3 JMJD1C XPC TSNAXIP1 RANBP10 LSM3 UFC1 RIF1 SLC35C1 MATN2 POU4F1 HOXC6 HOXC4 LMCD1
SNRPA ACTMAP TRMO RETREG1 TMED1 MAL2 PAAF1 COA4 RPL26L1 AK4 ZNF843 TMPO HRH3 KLHDC4 PIP4P1 PALD1 ZNF771 TRAFD1 CIC POLR2J3 SMIM10L2B CMTM3 USP45 HERPUD2 KCNS3
UBR1 PMM1 DPM2 NFIL3 SPATA31J1 TXNIP LDHB ZBTB2 FEM1B TMEM217 TBC1D22B RGS9 ITGB8 PACSIN3 SDK2 TMEM205 FADD CCDC159 TM2D1 LYSET MOAP1 GPANK1 CSNK2B VDR VAC14
NOP2 YARS1 S100PBP ZNF570 ZNF569 MEGF6 ADAM12 DEGS1 ZNF483 TUFT1 PLAAT3 GINS3 MTHFD1 DRC2 PDE11A LYSMD3 WIPF2 OSGIN1 FCGRT INO80B PDE4B PACC1 MRPS11 MRPL46 KPNA6
MIS18A SERTAD3 COQ8A P4HA1 TMSB15B DGCR8 MAP3K12 TMEM263 PRR19 PAFAH1B3 CASC3 SNCA HRK SDC4 ZDBF2 WWC2 SLK MDC1 GPT2 ZBTB20 FBXO16 EFCAB12 DOC2A GFI1 ATP5F1E
VGLL4 UBE2E1 SYT9 CKMT1B SLC16A1 ANKRD36 RPF2 KIAA1217 BCL2L11 MED26 PSD3 RIGI CC2D1A BRME1 TUBGCP3 SAFB2 SAFB PROP1 LRRC8B TMX4 STXBP5L NUDT7 CYB5R4 PAFAH2 SAXO1
RRAGA AP3M2 FMO5 KHNYN CBLN3 INSYN2A SYNGR3 NUP107 SEPTIN5 ZNF774 HTR1B HTR1D HIKESHI WFS1 ADIPOR1 FCSK SNX2 PLK5 REEP4 HERC4 HEATR5A RNPS1 EEF1A1 GMDS CCNYL1
ORMDL3 RESF1 HMGN2 EDNRA E2F5 MTR PLK2 SENP1 PFKM GPR180 RNF7 SUGP1 STRADA MAU2 YPEL1 NFKBIE METTL26 CRK VWA7 LRRC8C RSAD1 RNF227 MLLT3 KRTAP9-1 ATP5MC3
LBR MESP1 YWHAG TMEM95 OCLN VCPIP1 SLC16A2 C8orf44-SGK3 AIF1L ABCC4 MAP1S RHOT2 PKNOX1 NAPA HAUS5 SNRPD3 PRDX6 GUCD1 RPRML RBM12 FDPS CPNE1 HS2ST1 MDGA1 TM9SF1
TIPRL MAX LRRTM2 CTNNA1 BRWD1 SULT6B1 MON1A FADS3 CEBPZOS ABCC5 SLC25A23 ATP6V0E2 CHMP7 PA2G4 MIEF2 CMTM8 UBL7 RAMAC FSCN1 ARL14EPL CEP126 ATG14 SSH2 EFCAB5 CYB5B
GXYLT1 FBXO27 TBC1D10A USP30 ECI2 CDKL5 HK1 AFF1 TNK2 ST6GALNAC5 POM121L2 ZNF223 TNPO1 FAF2 H2BC12 H2AC12 RUNX2 SLC26A4 PRPF39 RUFY4 SLC35D1 NAT1 TBCCD1 DNAJB11 FBN2
OTULIN CKMT1A NEK2 LOC388282 CCDC134 NEK5 MATCAP1 URB2 TAF5L DAZAP2 CASTOR2 ZNG1A TMEM234 EIF3I C9orf85 ABHD17B RAVER1 PRELID3B PSME1 EIF4EBP1 CCDC102A SCPEP1 JARID2 SULF1 LRRC75A
PDCD5 UBR2 EMP3 FADS2 FADS1 RABEP2 SSTR2 C16orf46 BRD7 SMIM10L2A VPS29 RAD9B CDC20B SMPD4 MZT2B NRBP1 FZD4 DLG1 ZNF302 SLX4 DST RASEF ZNF155 GLO1 CFAP298-TCP10L
CFAP298 RHOU TBC1D22A PIK3C2A GPRC5A NLGN1 MTUS1 LCOR LARP4 SEC23B NR3C2 DDB2 ATXN2 SNX17 EIF2B4 EPC2 IMMT DDX18 CENPN VDAC3 MSANTD3 MRPS26 RABGGTA MTMR14 ZNF251
TUBA1A AP1M1 SLC27A4 PAWR KRR1 YES1 R3HCC1L C6orf132 USP36 KANSL2 OAT RRP8 ILK CPT2 SEC62 AGPAT4 GLG1 FNTB CHMP4C C7orf57 C6orf136 DENND2C PRKAR1A GGT1 TXLNB
MARVELD3 STRAP CLIP1 KCNA3 LPIN3 CLINT1 OGDH CEMP1 BEND4 HINT3 ERF ZFAND1 TRADD NPNT IQANK1 FBXL8 SACK1H INKA2 DDX20 STON2 STYK1 PLAC8 FAM222B LAMA5 FMN1
EIF3M PUM1 PPM1M GRP H3-3B BEST2 PRR15 PDZD9 KDM4C OSTM1 TEX2 MAP4 ZBTB25 ZBTB1 RFX6 HIP1 PALLD SALL2 LRRN2 TBX18 NAA60 DUSP18 RSPH1 SLCO4C1 BCL2L2-PABPN1
BCL2L2 AMZ2 CLSTN2 C1QL2 LTBP4 DPYSL3 WDR62 THAP8 DUSP6 TMED5 EPDR1 CCDC18 RAP2C RAB5C ZNF37A DPY19L2 BBC3 SRSF4 FBXW2 MRPL45 MNAT1 ADCK1 FOXO4 TRIM14 CDKN2D
ACLY DIS3L2 ZDHHC16 HLA-DMB EXOSC1 PMP22 SPMIP3 KNTC1 ARHGEF38 RAB28 MBOAT2 ZNF181 ATL2 DARS2 CENPL MINDY2 TRMT11 ATP11B PHYKPL NCKAP5L MRPL19 GARIN5A EMC10 ODAD2 SLC26A11
SGSH CCR7 ACADL LRRN3 TMEM62 AIFM1 TSPAN4 POLR2L TAPT1 HRCT1 SPRYD3 SPHK1 NDUFA2 IK ETFDH CEP350 C4orf46 PGAM1 DSEL AHNAK CRLS1 PTPA CRAT TATDN3 NSL1
CALY THG1L RTEL1 ATAD5 ZNF808 BCAP29 IQCB1 EAF2 ZSCAN18 KLHL25 ADNP LGALS8 BTN3A2 ADAMTS3 TPRA1 MAMSTR ARNT2 PPM1H NID1 CTDSPL2 ALDH18A1 PDE10A CCDC12 MZT2A ANKRD6
ANO2 PSMD11 GABRE PLEKHA4 MARCHF8 GAD1 DHCR7 CDKAL1 LRRD1 GALR1 KIF13A BTF3L4 PNRC1 HOXD11 CARHSP1 TP53I13 FAM13B E2F7 ABHD15 CGNL1 PLOD1 ELMOD2 SLC41A2 RTTN FOXJ3

Factor: SCRT2 (scratch family transcriptional repressor 2)
